# Fibroblast, Skeletal muscle

Organism: Homo sapiens
Source: CellMarker 2.0
Tissue: Skeletal muscle
Condition: normal

Marker genes (3):
- COL3A1 (collagen type III alpha 1 chain): experiment (PMID 32396864)
- DCN (decorin): experiment (PMID 32396864)
- PDGFRA (platelet derived growth factor receptor alpha): experiment (PMID 32396864)

Cell Ontology: CL:0000057
Papers: A Human Skeletal Muscle Atlas Identifies the Trajectories of Stem and Progenitor Cells across Development and from Human Pluripotent Stem Cells. Cell stem cell 2020 (PMID 32396864)
